Organism: Homo sapiens
Source: Rat Genome Database Pathway Ontology annotations
Evidence codes: EXP inferred from experiment

Genes annotated directly: EXP from SMPDB (34):
- AQP1 (aquaporin 1 (Colton blood group))
- AQP2 (aquaporin 2)
- AQP3 (aquaporin 3 (Gill blood group))
- ATP1A1 (ATPase Na+/K+ transporting subunit alpha 1)
- ATP1A2 (ATPase Na+/K+ transporting subunit alpha 2)
- ATP1A3 (ATPase Na+/K+ transporting subunit alpha 3)
- ATP1A4 (ATPase Na+/K+ transporting subunit alpha 4)
- ATP1B1 (ATPase Na+/K+ transporting subunit beta 1)
- ATP1B2 (ATPase Na+/K+ transporting subunit beta 2)
- ATP1B3 (ATPase Na+/K+ transporting subunit beta 3)
- ATP1B4 (ATPase Na+/K+ transporting family member beta 4)
- CLCNKA (chloride voltage-gated channel Ka)
- FXYD2 (FXYD domain containing ion transport regulator 2)
- NR3C2 (nuclear receptor subfamily 3 group C member 2)
- SCNN1A (sodium channel epithelial 1 subunit alpha)
- SCNN1B (sodium channel epithelial 1 subunit beta)
- SCNN1D (sodium channel epithelial 1 subunit delta)
- SCNN1G (sodium channel epithelial 1 subunit gamma)
- SLC12A1 (solute carrier family 12 member 1)
- SLC12A3 (solute carrier family 12 member 3)
- SLC12A6 (solute carrier family 12 member 6)
- SLC14A2 (solute carrier family 14 member 2)
- SLC1A1 (solute carrier family 1 member 1)
- SLC22A2 (solute carrier family 22 member 2)
- SLC22A6 (solute carrier family 22 member 6)
- SLC38A4 (solute carrier family 38 member 4)
- SLC3A1 (solute carrier family 3 member 1)
- SLC3A2 (solute carrier family 3 member 2)
- SLC6A20 (solute carrier family 6 member 20)
- SLC7A5 (solute carrier family 7 member 5)
- SLC7A6 (solute carrier family 7 member 6)
- SLC7A7 (solute carrier family 7 member 7)
- SLC7A8 (solute carrier family 7 member 8)
- SLC7A9 (solute carrier family 7 member 9)

Pathway: trichlormethiazide pharmacodynamics pathway
The pathway of trichlormethiazide-target interaction and of the biochemical or physiological responses to drug. The drug is thought to block reabsorption of chloride and possibly sodium in the ascending loop of Henle. Genetic variations can cause differences in the response of the organism to the drug.
Identifier: PW:0002322
Parent terms: is a trichlormethiazide drug pathway
